Organism: Homo sapiens
Source: Harmonizome dataset GO Biological Process Annotations 2023
Set type: biological process
Association: gene-biological process associations from curated gene annotations
Measurement: association by literature curation

Genes (13):
EPS8, TSLIG3A, HRAS, EPS8L2, NLGN1, PFN1, EPS8L1, NDEL1, PLEKHM1, P2RY12, EPS8L3, DEF8, CARMIL2

Gene set: positive regulation of ruffle assembly
Any process that activates or increases the frequency, rate or extent of ruffle assembly. (Gene Ontology, GO_1900029)
Link: http://amigo.geneontology.org/amigo/term/GO_1900029
